protein import into peroxisome matrix, translocation
Schizosaccharomyces pombe, Gene Ontology annotations

The process in which proteins are moved across the peroxisomal membrane into the matrix. It is likely that the peroxisome targeting sequence receptor remains associated with cargo proteins during translocation.

Identifier: GO:0016561
Synonyms: peroxisome matrix protein import, translocation; protein translocation during peroxisome matrix protein import; protein translocation during protein import into peroxisome matrix; protein translocation during protein transport into peroxisome matrix; protein transport into peroxisome matrix, translocation
Parent terms: is a intracellular protein transmembrane transport; part of protein import into peroxisome matrix
Aspect: biological process
Evidence codes: IBA biological aspect of ancestor

Genes annotated directly (1):
- pex5 (peroxisomal targeting signal receptor Pex5): involved in, IBA
